Organism: Homo sapiens
Source: Enrichr library Virus-Host PPI P-HIPSTer 2020
Set type: human proteins that interact, or are predicted to interact, with a virus or viral protein
Resource: http://phipster.org/

Genes (28):
- AP1B1 (adaptor related protein complex 1 subunit beta 1)
- AP1G1 (adaptor related protein complex 1 subunit gamma 1)
- AP1G2 (adaptor related protein complex 1 subunit gamma 2)
- AP2A1 (adaptor related protein complex 2 subunit alpha 1)
- AP2A2 (adaptor related protein complex 2 subunit alpha 2)
- AP2B1 (adaptor related protein complex 2 subunit beta 1)
- ATM (ATM serine/threonine kinase)
- B2M (beta-2-microglobulin)
- BRCA1 (BRCA1 DNA repair associated)
- CD8A (CD8 subunit alpha)
- FN1 (fibronectin 1)
- GGA1 (golgi associated, gamma adaptin ear containing, ARF binding protein 1)
- GGA2 (golgi associated, gamma adaptin ear containing, ARF binding protein 2)
- GGA3 (golgi associated, gamma adaptin ear containing, ARF binding protein 3)
- GRB2 (growth factor receptor bound protein 2)
- NPM1 (nucleophosmin 1)
- SFN (stratifin)
- SRC (SRC proto-oncogene, non-receptor tyrosine kinase)
- STAT1 (signal transducer and activator of transcription 1)
- STAT3 (signal transducer and activator of transcription 3)
- SUMO2 (small ubiquitin like modifier 2)
- VHL (von Hippel-Lindau tumor suppressor)
- YWHAB (tyrosine 3-monooxygenase/tryptophan 5-monooxygenase activation protein beta)
- YWHAE (tyrosine 3-monooxygenase/tryptophan 5-monooxygenase activation protein epsilon)
- YWHAG (tyrosine 3-monooxygenase/tryptophan 5-monooxygenase activation protein gamma)
- YWHAH (tyrosine 3-monooxygenase/tryptophan 5-monooxygenase activation protein eta)
- YWHAQ (tyrosine 3-monooxygenase/tryptophan 5-monooxygenase activation protein theta)
- YWHAZ (tyrosine 3-monooxygenase/tryptophan 5-monooxygenase activation protein zeta)

Gene set: Encephalomyocarditis virus protein 1D
